Organism: Caenorhabditis elegans
Source: Alliance of Genome Resources disease annotations
Evidence codes: IEA electronic annotation; IMP mutant phenotype

Associated genes (21):
- glb-14 (Globin domain-containing protein): marker via orthology, IEA based on Mb (Rno)
- fpn-1.2 (Solute carrier family 40 member): implicated via orthology, IEA based on slc40a1 (Dre)
- gpx-3 (Glutathione peroxidase 3): marker via orthology, IEA based on Gpx1 (Rno) | implicated via orthology, IEA based on GPX1 (Hsa)
- cpi-1 (Cystatin cpi-1): marker via orthology, IEA based on Cst3 (Rno)
- cua-1 (P-type Cu(+) transporter): marker via orthology, IEA based on Atp7a (Rno)
- poml-4 (Arylesterase): marker via orthology, IEA based on PON1 (Hsa)
- smf-1 (NRAMP-like transporter smf-1): marker via orthology, IEA based on Slc11a2 (Rno)
- glb-34 (Globin domain-containing protein): marker via orthology, IEA based on Mb (Rno)
- gpx-4 (Glutathione peroxidase): marker via orthology, IEA based on Gpx1 (Rno)
- abts-4 (Anion exchange protein): marker via orthology, IEA based on Slc4a1 (Rno)
- gsr-1 (Glutathione reductase, mitochondrial): marker via orthology, IEA based on GSR (Hsa)
- mec-6 (Mechanosensory abnormality protein 6): marker via orthology, IEA based on PON1 (Hsa)
- aco-1 (Cytoplasmic aconitate hydratase): marker via orthology, IEA based on Ireb2 (Rno)
- gpx-5 (Glutathione peroxidase): marker via orthology, IEA based on Gpx1 (Rno)
- poml-3 (SMP-30/Gluconolactonase/LRE-like region domain-containing protein): marker via orthology, IEA based on PON1 (Hsa)
- apl-1 (Amyloid-beta-like protein): marker via orthology, IEA based on App (Rno)
- cpi-2 (Cystatin cpi-2): marker via orthology, IEA based on Cst3 (Rno)
- poml-2 (Arylesterase): marker via orthology, IEA based on PON1 (Hsa)
- fpn-1.1 (Solute carrier family 40 member): implicated via orthology, IEA based on slc40a1 (Dre)
- mys-1 (Histone acetyltransferase Tip60 homolog): marker via orthology, IEA based on Kat5 (Rno)
- smf-3 (NRAMP-like transporter smf-3): implicated, IMP (ok1035) PMID:39761858 | marker via orthology, IEA based on Slc11a2 (Rno)

Disease: iron deficiency anemia
A microcytic anemia that is characterized by pallor, fatigue, lightheadedness, and weakness and has material basis in low total body iron causing impaired synthesis of red blood cells.
Identifier: DOID:11758
Synonyms: iron deficiency anemias
Parent terms: is a hypochromic microcytic anemia; is a iron metabolism disease; is a nutritional deficiency disease
